GO term: translation elongation factor binding
Species: Rattus norvegicus
Database: Gene Ontology annotations
Description: Binding to a translation elongation factor, any polypeptide factor involved in the peptide elongation in ribosome-mediated translation.
Identifier: GO:0061770
Parent terms: is a protein binding
Aspect: molecular function
Evidence codes: IBA biological aspect of ancestor; ISO sequence orthology; ISS sequence or structural similarity

Genes annotated directly (4):
- Habp4 (hyaluronan binding protein 4): enables, ISS
- Hsf1 (heat shock transcription factor 1): enables, ISO
- Serbp1 (Serpine1 mRNA binding protein 1): enables, ISO
- Zpr1 (ZPR1 zinc finger): enables, IBA
